Organism: Homo sapiens
Source: Harmonizome dataset GeneRIF Biological Term Annotations
Set type: biological term
Association: gene-biological term associations from literature-supported statements describing functions of genes
Measurement: association by literature curation

Genes (28):
- APP (amyloid beta precursor protein)
- ASIC3 (acid sensing ion channel subunit 3)
- ATP2B4 (ATPase plasma membrane Ca2+ transporting 4)
- BAIAP2 (BAR/IMD domain containing adaptor protein 2)
- BCL2 (BCL2 apoptosis regulator)
- CALY (calcyon neuron specific vesicular protein)
- CASP3 (caspase 3)
- CXADR (CXADR cell adhesion molecule)
- DLG2 (discs large MAGUK scaffold protein 2)
- DLG4 (discs large MAGUK scaffold protein 4)
- DLGAP1 (DLG associated protein 1)
- DRD1 (dopamine receptor D1)
- FRMPD4 (FERM and PDZ domain containing 4)
- GRIN1 (glutamate ionotropic receptor NMDA type subunit 1)
- GRIN2A (glutamate ionotropic receptor NMDA type subunit 2A)
- GRIN2B (glutamate ionotropic receptor NMDA type subunit 2B)
- HTT (huntingtin)
- INSR (insulin receptor)
- KCNA5 (potassium voltage-gated channel subfamily A member 5)
- KCND2 (potassium voltage-gated channel subfamily D member 2)
- KCNJ2 (potassium inwardly rectifying channel subfamily J member 2)
- LIN7B (lin-7 cell polarity scaffold B)
- LRP8 (LDL receptor related protein 8)
- MIR125A (microRNA 125a)
- MPDZ (multiple PDZ domain crumbs cell polarity complex component)
- NTRK2 (neurotrophic receptor tyrosine kinase 2)
- PRKCZ (protein kinase C zeta)
- SYNGAP1 (synaptic Ras GTPase activating protein 1)

Gene list: psd95
